Organism: Homo sapiens
Source: Harmonizome dataset GO Biological Process Annotations
Set type: biological process
Association: gene-biological process associations from curated gene annotations
Measurement: association by literature curation

Genes (7):
BECN1, CHMP7, PIK3R4, RBSN, SNF8, VPS25, VPS28

Gene set: late endosome to vacuole transport
The directed movement of substances from late endosomes to the vacuole. In yeast, after transport to the prevacuolar compartment, endocytic content is delivered to the late endosome and on to the vacuole. This pathway is analogous to endosome to lysosome transport. (Gene Ontology, GO_0045324)
Link: http://amigo.geneontology.org/amigo/term/GO:0045324
